Larrea tridentata: curated Gene Ontology annotations
Source: UniProt-GOA
Evidence codes: IDA direct assay

(+)-3'-hydroxylarreatricin biosynthetic process (biological process, GO:1901708)
- Q6UIL3 ((+)-larreatricin hydroxylase, chloroplastic): involved in, IDA PMID:12960376

(+)-larreatricin biosynthetic process (biological process, GO:1901709)
- Q6UIL3: involved in, IDA PMID:12960376
